Organism: Escherichia coli K-12
Source: Gene Ontology annotations
Aspect: molecular function
Evidence codes: EXP inferred from experiment; IBA biological aspect of ancestor; IDA direct assay; IEA electronic annotation

Genes annotated directly (1):
- dfp: enables, IDA PMID:10922366; EXP PMID:11358972; IEA; IBA

GO term: phosphopantothenoylcysteine decarboxylase activity
Catalysis of the reaction: N-[(R)-4-phosphonatopantothenoyl]-L-cysteinate + H+ = CO2 + pantetheine 4'-phosphate.
Identifier: GO:0004633
Parent terms: is a carboxy-lyase activity
